Mus cookii: curated Gene Ontology annotations
Source: UniProt-GOA
Evidence codes: IDA direct assay; ISS sequence or structural similarity

gamma-aminobutyric acid:sodium:chloride symporter activity (molecular function, GO:0005332)
- Slc6a1 (Sodium- and chloride-dependent GABA transporter 1): enables, IDA PMID:7960586

plasma membrane (cellular component, GO:0005886)
- Slc6a1: located in, ISS

presynapse (cellular component, GO:0098793)
- Slc6a1: located in, ISS
